Organism: Homo sapiens
Source: Harmonizome dataset Pathway Commons Protein-Protein Interactions
Set type: interacting protein
Association: protein-protein associations from low-throughput or high-throughput protein-protein interaction data
Measurement: association by data aggregation

Genes (159):
IGLC3, FGF1, EPHB3, ABI2, KLB, AKT1, LCP2, MCRS1, ROCK1, FGF8, DVL2, LRP6, CD80, EPHB4, WASL, PLCG1, ROCK2, TRIM24, TXK, SOS1, NCKAP1, FGF16, SDC1, WASF1, IGKC,
CDH1, FGF22, ITSN1, FGF10, GRB2, BCR, SDC4, SDCBP, FGF3, VAV1, IGHG3, TEC, IGLC2, RHOA, FGFR2, SRC, TLN1, WAS, DVL1, CNTRL, IGKV4-1, PDPK1, MYO18A, FCGR3A, FGFR3,
IGHG4, FGF6, FZD5, EZR, RAP1A, APBB1IP, FGFR1OP2, WNT3A, DVL3, AKT3, EFNB3, HRAS, FCGR2A, ACTR3, NRF1, DOCK1, KL, CPSF6, FYN, AKT2, CD86, WIPF2, FGFR1, ZMYM2, CTNNB1,
NCKIPSD, FGF4, ACTR2, IGKV1-5, PLCG2, VAV3, GAB2, ITGB3, LCK, IGLC1, FCGR1A, TRIO, EFNB2, SYK, FGFR4, RHOB, FGF20, NTN1, VCL, FGF19, IGHG2, ARPC4, ARPC5, PLXND1, RAP1B,
TIRAP, RHOC, INS, GAB1, GRAP2, IQSEC1, ARF6, ITK, SDC2, EPHB2, CYFIP2, NCK1, EPHB1, EFNB1, FGF9, LAT2, WASF2, LAT, RRAS, EPHB6, UBC, ACTB, WASF3, CD3G, PTK2,
FGF17, SHC1, PLD2, ABI1, BAIAP2, FGF5, MYO10, CD28, CEP43, ACTG1, ARPC2, CD247, ITGAV, CUX1, IGHG1, DCC, SPOP, SEMA3E, ARPC1A, VAV2, IGLC6, FGF18, ARPC3, JUP, PIP5KL1,
LRRFIP1, BTK, RAC1, FGF23, FGF7, BRK1, CDC42, FGF2, WIPF1

Gene set: PIP5K1B
phosphatidylinositol-4-phosphate 5-kinase, type I, beta.  (NCBI Entrez Gene Database, 8395)
Link: http://www.ncbi.nlm.nih.gov/gene/8395
